Organism: Pseudomonas putida KT2440
Source: iModulonDB, dataset precise321
Method: independent component analysis of an RNA expression compendium
Expression variance explained: 0.29%

Member genes:
- PP_1956: conserved exported protein of unknown function
- PP_2084: Putative regulator of ribonuclease activity [Coenzyme transport and metabolism]
- PP_5578: conserved protein of unknown function [Function unknown]
- PP_3109: conserved protein of unknown function
- PP_5579: conserved protein of unknown function
- PP_5580: protein of unknown function [Function unknown]
- PP_5582: conserved protein of unknown function [Function unknown]
- PP_5583: conserved protein of unknown function
- PP_5665: putative microcin B17-like protein, McbA family
- PP_4925: conserved protein of unknown function [Function unknown]
- folA (PP_5132): dihydrofolate reductase [Coenzyme transport and metabolism]
- PP_5726: conserved protein of unknown function [Cell wall/membrane/envelope biogenesis]

iModulon: Unchar-5 iModulon
Function: Unknown
Category: Uncharacterized
